MP:0005358 abnormal incisor morphology
Mus musculus, Enrichr library MGI Mammalian Phenotype 2017

Set type: genes associated with a phenotype

Genes (57):
- Agpat2 (1-acylglycerol-3-phosphate O-acyltransferase 2)
- Ambn (ameloblastin)
- Amelx (amelogenin, X-linked)
- Bcl11b (B cell leukemia/lymphoma 11B)
- Bmp7 (bone morphogenetic protein 7)
- Ccnd1 (cyclin D1)
- Cdon (cell adhesion associated, oncogene regulated)
- Chuk (conserved helix-loop-helix ubiquitous kinase)
- Ctnnb1 (catenin beta 1)
- Eda (ectodysplasin-A)
- Edar (ectodysplasin-A receptor)
- Edaradd (EDAR associated via death domain)
- Enam (enamelin)
- Evc (EvC ciliary complex subunit 1)
- Fam20a (FAM20A, golgi associated secretory pathway pseudokinase)
- Fgf10 (fibroblast growth factor 10)
- Fgfr3 (fibroblast growth factor receptor 3)
- Fig4 (FIG4 phosphoinositide 5-phosphatase)
- Foxa2 (forkhead box A2)
- Gja1 (gap junction protein, alpha 1)
- Grem2 (gremlin 2, DAN family BMP antagonist)
- Ide (insulin degrading enzyme)
- Idua (iduronidase, alpha-L)
- Ift27 (intraflagellar transport 27)
- Irf6 (interferon regulatory factor 6)
- Itga11 (integrin alpha 11)
- Lamc2 (laminin, gamma 2)
- Tbx1 (T-box 1)
- Lmna (lamin A)
- Lrp4 (low density lipoprotein receptor-related protein 4)
- Lrp6 (low density lipoprotein receptor-related protein 6)
- Ltbp1 (latent transforming growth factor beta binding protein 1)
- Ltbp3 (latent transforming growth factor beta binding protein 3)
- Mitf (melanogenesis associated transcription factor)
- Mmp14 (matrix metallopeptidase 14 (membrane-inserted))
- Mtf2 (metal response element binding transcription factor 2)
- Nectin1 (nectin cell adhesion molecule 1)
- Nectin3 (nectin cell adhesion molecule 3)
- Nfic (nuclear factor I/C)
- Npr2 (natriuretic peptide receptor 2)
- Osr2 (odd-skipped related 2)
- Ostm1 (osteopetrosis associated transmembrane protein 1)
- Pax9 (paired box 9)
- Pitx2 (paired-like homeodomain transcription factor 2)
- Postn (periostin, osteoblast specific factor)
- Prickle1 (prickle planar cell polarity protein 1)
- Ptch1 (patched 1)
- Runx2 (runt related transcription factor 2)
- Satb2 (special AT-rich sequence binding protein 2)
- Slc25a21 (solute carrier family 25 (mitochondrial oxodicarboxylate carrier), member 21)
- Spry4 (sprouty RTK signaling antagonist 4)
- Tcirg1 (T cell, immune regulator 1, ATPase, H+ transporting, lysosomal V0 protein A3)
- Tgfb1 (transforming growth factor, beta 1)
- Vax1 (ventral anterior homeobox 1)
- Wnt10a (WNT family member 10A)
- Zic5 (zinc finger protein of the cerebellum 5)
- Zmpste24 (zinc metallopeptidase, STE24)
